Organism: Homo sapiens
Source: DisGeNET, all sources
Class: Disease or Syndrome

Score 0.1 to 0.3 (1):
- TRDN (triadin)

Score below 0.1, mostly text-mined (10):
KCNH2, KCNQ1, SCN5A, RYR2, ACLS, CASQ2, IL6, KCNJ2, HCN4, KCNE5

Disease: Ventricular tachycardia, polymorphic
UMLS: C0344432
